Voltage-gated potassium channel Kv7 (KCNQ)
Therapeutic Target Database, clinical trial target

Synonyms: Voltage-gated potassium channel subunit Kv7; Potassium voltage-gated channel subfamily KQT; Kv7; KVLQT; KQT-like; IKs producing slow voltage-gated potassium channel subunit alpha KvLQT; IKs producing slow voltage-gated potassium channel alpha subunit KvLQT
Class: Voltage-gated ion channel

Drugs by highest clinical status
Approved: Retigabine (activator)
Phase 2: Flupirtine (modulator); CNSB-001 (agonist)
Discontinued in Phase 2: DMP-543 (modulator)
